12900505-Figure3
Homo sapiens, Harmonizome dataset GeneSigDB Published Gene Signatures

Study: PMID:12900505
Link: http://genesigdb.org/genesigdb/signaturedetail.jsp?signatureId=12900505-Figure3
Set type: PubMedID
Association: gene-PubMedID associations by PubMedID of publication reporting gene signature
Measurement: association by data aggregation

Genes (35):
SPIB DCK PIM2 IRAG2 FAM3C PTPN1 TPM2 PIM1 SPINK2 BATF GPR18 CSTB GOT2 CXCR4 CCND2 LMO2 FUT8 CSNK1E MYBL1 RPL21 HLA-DQA1 P2RX5 REL ACP1 KRT8
PLEK SLA IGHM MARCKS SP140 VCL HLA-DMB IRF4 TCF4 BCL2
